Relations of Homo sapiens ZNF354A in curated interaction databases, through Pathway Commons

ZNF354A interacts with ADARB1 (BioGRID) [PMID 33961781]; CBX3 (BioGRID) [PMID 34079125]; CCDC137 (BioGRID) [PMID 33961781]; CUL3 (BioGRID) [PMID 35563538]; DYNLL1 (HPRD) [PMID 14760703]; GPATCH4 (IntAct/BioGRID) [PMID 28514442, 33961781]; H1-4 (IntAct/BioGRID) [PMID 28514442, 33961781]; HDAC4 (BioGRID) [PMID 12943985]; HDAC6 (BioGRID) [PMID 35676659]; LIN28B (BioGRID) [PMID 33961781]; LLPH (BioGRID) [PMID 33961781]; LYAR (BioGRID) [PMID 33961781]; MAGEB2 (BioGRID) [PMID 33961781]; MECP2 (IntAct/BioGRID) [PMID 28514442]; OASL (BioGRID) [PMID 33961781]; PNMA8A (BioGRID) [PMID 33961781]; PPAN (IntAct/BioGRID) [PMID 28514442, 33961781]; REXO4 (BioGRID) [PMID 33961781]; RPL11 (BioGRID) [PMID 33961781]; RPL13 (BioGRID) [PMID 33961781]; RPL17 (BioGRID) [PMID 33961781]; RPL26 (BioGRID) [PMID 33961781]; RPL28 (IntAct/BioGRID) [PMID 28514442, 33961781]; RPL3 (BioGRID) [PMID 33961781]; RPL30 (IntAct/BioGRID) [PMID 28514442, 33961781].
ZNF354A interacts with RPL36 (BioGRID) [PMID 33961781]; RPL8 (BioGRID) [PMID 33961781]; RPLP0 (BioGRID) [PMID 33961781]; RPS10 (BioGRID) [PMID 33961781]; RPS19 (BioGRID) [PMID 33961781]; RSL1D1 (BioGRID) [PMID 33961781]; SRSF4 (BioGRID) [PMID 33961781]; TRIM28 (IntAct/BioGRID/HPRD) [PMID 8986806, 28514442, 33961781, 35271311]; YBX2 (BioGRID) [PMID 33961781]; ZC3HAV1 (IntAct/BioGRID) [PMID 28514442, 33961781]; ZNF331 (IntAct/BioGRID) [PMID 28514442]; ZNF467 (BioGRID) [PMID 33961781]; ZNF668 (BioGRID) [PMID 33961781]; ZNF71 (IntAct/BioGRID) [PMID 28514442, 33961781].